Organism: Mus musculus
Source: miEAA, GO Annotations indirect mature

microRNAs (71):
mmu-miR-155-5p mmu-miR-466b-3p mmu-miR-669f-3p mmu-miR-29c-3p mmu-miR-466e-5p mmu-miR-1198-5p mmu-miR-466f-3p mmu-miR-466i-5p mmu-miR-466e-3p mmu-miR-208a-5p mmu-miR-377-3p mmu-miR-322-5p mmu-miR-1943-5p mmu-miR-205-5p mmu-miR-297b-3p mmu-miR-3067-5p mmu-miR-466i-3p mmu-miR-466p-3p mmu-miR-344-3p mmu-miR-195a-5p mmu-miR-466l-5p mmu-miR-466p-5p mmu-miR-466d-5p mmu-miR-466n-5p mmu-miR-1b-5p
mmu-miR-15a-5p mmu-miR-362-3p mmu-miR-1907 mmu-miR-329-3p mmu-let-7b-5p mmu-miR-320-3p mmu-miR-181a-5p mmu-miR-10b-5p mmu-miR-467g mmu-miR-31-5p mmu-miR-29a-3p mmu-miR-15b-5p mmu-miR-5127 mmu-miR-184-3p mmu-miR-150-5p mmu-miR-124-3p mmu-miR-466a-5p mmu-miR-342-3p mmu-miR-1894-5p mmu-miR-495-3p mmu-miR-16-5p mmu-miR-497a-5p mmu-miR-26a-5p mmu-miR-182-5p mmu-miR-5125
mmu-miR-1192 mmu-miR-883a-5p mmu-miR-532-3p mmu-miR-466q mmu-miR-1187 mmu-miR-129-5p mmu-miR-467f mmu-miR-466c-3p mmu-miR-466k mmu-miR-149-5p mmu-miR-29b-3p mmu-miR-669c-3p mmu-miR-466o-3p mmu-miR-709 mmu-miR-223-3p mmu-miR-466m-3p mmu-miR-10a-5p mmu-miR-511-3p mmu-miR-466d-3p mmu-miR-96-5p mmu-miR-466a-3p

microRNA set: dynactin binding (GO:0034452)
